Organism: Homo sapiens
Source: Gene Ontology annotations
Aspect: biological process
Evidence codes: IEA electronic annotation

Genes annotated directly (3):
- CYP1A1 (cytochrome P450 family 1 subfamily A member 1): involved in, IEA
- F7 (coagulation factor VII): involved in, IEA
- OXT (oxytocin/neurophysin I prepropeptide): involved in, IEA

Further genes annotated to more specific terms (2):
MMP14, UGT3A2

GO term: response to genistein
Any process that results in a change in state or activity of a cell or an organism (in terms of movement, secretion, enzyme production, gene expression, etc.) as a result of a genistein stimulus.
Identifier: GO:0033595
Parent terms: is a response to hydroxyisoflavone
Child terms with annotated genes: cellular response to genistein (2)
